Organism: Homo sapiens
Source: Enrichr library Virus-Host PPI P-HIPSTer 2020
Set type: human proteins that interact, or are predicted to interact, with a virus or viral protein
Resource: http://phipster.org/

Genes (109):
ABTB1, ARHGEF4, BACH1, BACH2, BCL6, BRCA1, BTBD1, BTBD16, BTBD17, BTBD18, BTBD19, BTBD2, BTBD3, BTBD6, BTBD7, BTBD8, BTBD9, CD8A, ENC1, EZR, GAN, GRB2, HIC1, HIC2, IBTK,
KBTBD12, KBTBD2, KBTBD4, KCNG2, KCTD10, KCTD4, KLHL10, KLHL12, KLHL15, KLHL18, KLHL2, KLHL23, KLHL25, KLHL3, KLHL30, KLHL31, KLHL32, KLHL34, KLHL38, KLHL40, KLHL41, KLHL7, KLHL9, LGALS3BP, LZTR1,
MSN, MYNN, NACC1, PATZ1, RAD23B, RCBTB1, RCBTB2, RHOBTB1, SANBR, SLX4, SPOP, SPOPL, SQSTM1, SRC, STAT1, STAT3, SUMO2, UBC, UBD, VARS1, VHL, ZBTB1, ZBTB11, ZBTB12, ZBTB14,
ZBTB16, ZBTB17, ZBTB18, ZBTB2, ZBTB20, ZBTB21, ZBTB22, ZBTB24, ZBTB25, ZBTB26, ZBTB3, ZBTB33, ZBTB34, ZBTB35, ZBTB37, ZBTB38, ZBTB4, ZBTB40, ZBTB41, ZBTB42, ZBTB43, ZBTB44, ZBTB45, ZBTB46, ZBTB47,
ZBTB48, ZBTB49, ZBTB5, ZBTB6, ZBTB7A, ZBTB7C, ZBTB8A, ZBTB8B, ZBTB9

Set: Monkeypox virus Zaire-96-I-16 B18R (gene: B18R)
